Organism: Mus musculus (genes given as human orthologs)
Source: Harmonizome dataset MPO Gene-Phenotype Associations
Set type: phenotype
Association: gene-phenotype associations from phenotyping studies of knockout mice
Measurement: association by various assays depending on phenotype

Genes (45):
- C5AR2 (complement C5a receptor 2)
- ABCB4 (ATP binding cassette subfamily B member 4)
- NFE2L2 (NFE2 like bZIP transcription factor 2)
- SIK3 (SIK family kinase 3)
- PSPH (phosphoserine phosphatase)
- FAH (fumarylacetoacetate hydrolase)
- SLCO1B3 (solute carrier organic anion transporter family member 1B3)
- ATP11C (ATPase phospholipid transporting 11C (ATP11C blood group))
- GPI (glucose-6-phosphate isomerase)
- C3 (complement C3)
- LDHA (lactate dehydrogenase A)
- SPTA1 (spectrin alpha, erythrocytic 1)
- ADD2 (adducin 2)
- GNB1L (G protein subunit beta 1 like)
- SPTB (spectrin beta, erythrocytic)
- ANK1 (ankyrin 1)
- PRKAG1 (protein kinase AMP-activated non-catalytic subunit gamma 1)
- RASA3 (RAS p21 protein activator 3)
- HNF1A (HNF1 homeobox A)
- BBS4 (Bardet-Biedl syndrome 4)
- ENTPD5 (ectonucleoside triphosphate diphosphohydrolase 5)
- ZDHHC13 (zDHHC palmitoyltransferase 13)
- IL2 (interleukin 2)
- HADHA (hydroxyacyl-CoA dehydrogenase trifunctional multienzyme complex subunit alpha)
- PRKAB1 (protein kinase AMP-activated non-catalytic subunit beta 1)
- PITPNA (phosphatidylinositol transfer protein alpha)
- ATP8B1 (ATPase phospholipid transporting 8B1)
- HNF4A (hepatocyte nuclear factor 4 alpha)
- DEGS1 (delta 4-desaturase, sphingolipid 1)
- WWOX (WW domain containing oxidoreductase)
- ABCG2 (ATP binding cassette subfamily G member 2 (JR blood group))
- FBXO7 (F-box protein 7)
- NR1H4 (nuclear receptor subfamily 1 group H member 4)
- ABCC3 (ATP binding cassette subfamily C member 3)
- ZBTB20 (zinc finger and BTB domain containing 20)
- HK1 (hexokinase 1)
- CBX6 (chromobox 6)
- UNC93B1 (unc-93B1 regulator of TLR signaling)
- PFKM (phosphofructokinase, muscle)
- RDX (radixin)
- PKLR (pyruvate kinase L/R)
- SPNS2 (SPNS lysolipid transporter 2, sphingosine-1-phosphate)
- AGL (amylo-alpha-1,6-glucosidase and 4-alpha-glucanotransferase)
- ABCC2 (ATP binding cassette subfamily C member 2)
- FECH (ferrochelatase)

Set: increased circulating bilirubin level
increased concentration in the blood of the bile pigment bilirubin, normally found in the liver and in red blood cells (Mammalian Phenotype Ontology, MP_0005344)
Link: http://www.informatics.jax.org/searches/Phat.cgi?id=MP:0005344
